# epidermolysis bullosa, junctional 3B, severe

Organism: Homo sapiens
Source: GenCC gene-disease validity submissions

Genes (1):
- LAMC2 (laminin subunit gamma 2): strong (autosomal recessive, PanelApp Australia) PMID:11810295 PMID:24533970

Identifier: MONDO:0030749
